Compound: PD217817
Species: Homo sapiens
Database: Probes & Drugs

Targets (8):
- AMPC: biochemical pActivity 5.8
- MAPT (microtubule associated protein tau): biochemical pActivity 4.62
- RAD51 (RAD51 recombinase): biochemical pActivity 5.74
- MEN1 (menin 1): biochemical pActivity 4.55
- KMT2A (lysine methyltransferase 2A): biochemical pActivity 4.55
- ALDH1A1 (aldehyde dehydrogenase 1 family member A1): biochemical pActivity 4.95
- HPGD (15-hydroxyprostaglandin dehydrogenase): biochemical pActivity 4.5
- DNAB: biochemical pActivity 4.95
